positive regulation of phospholipase activity (GO:0010518)
Homo sapiens, miEAA, GO Annotations indirect mature

microRNAs (150):
- hsa-miR-1-3p
- hsa-miR-100-5p
- hsa-miR-106a-5p
- hsa-miR-106b-5p
- hsa-miR-10a-5p
- hsa-miR-1183
- hsa-miR-1226-3p
- hsa-miR-124-3p
- hsa-miR-1245b-3p
- hsa-miR-1249-5p
- hsa-miR-125a-5p
- hsa-miR-125b-5p
- hsa-miR-128-3p
- hsa-miR-1281
- hsa-miR-129-5p
- hsa-miR-1304-3p
- hsa-miR-1307-3p
- hsa-miR-133b
- hsa-miR-148a-5p
- hsa-miR-149-3p
- hsa-miR-149-5p
- hsa-miR-152-3p
- hsa-miR-16-5p
- hsa-miR-17-5p
- hsa-miR-181b-5p
- hsa-miR-185-5p
- hsa-miR-186-5p
- hsa-miR-192-3p
- hsa-miR-198
- hsa-miR-19b-1-5p
- hsa-miR-200b-3p
- hsa-miR-200c-3p
- hsa-miR-20a-5p
- hsa-miR-20b-5p
- hsa-miR-2117
- hsa-miR-214-3p
- hsa-miR-24-3p
- hsa-miR-2467-3p
- hsa-miR-26b-5p
- hsa-miR-296-3p
- hsa-miR-296-5p
- hsa-miR-302a-3p
- hsa-miR-302b-3p
- hsa-miR-302c-3p
- hsa-miR-302d-3p
- hsa-miR-302e
- hsa-miR-3121-5p
- hsa-miR-3125
- hsa-miR-3140-5p
- hsa-miR-3160-3p
- hsa-miR-3191-5p
- hsa-miR-329-5p
- hsa-miR-331-3p
- hsa-miR-345-3p
- hsa-miR-346
- hsa-miR-3619-5p
- hsa-miR-3665
- hsa-miR-3689d
- hsa-miR-372-3p
- hsa-miR-373-3p
- hsa-miR-376c-3p
- hsa-miR-383-3p
- hsa-miR-3916
- hsa-miR-3919
- hsa-miR-3942-3p
- hsa-miR-3978
- hsa-miR-421
- hsa-miR-423-5p
- hsa-miR-424-5p
- hsa-miR-425-5p
- hsa-miR-4261
- hsa-miR-4284
- hsa-miR-4288
- hsa-miR-429
- hsa-miR-4306
- hsa-miR-4422
- hsa-miR-4452
- hsa-miR-4477a
- hsa-miR-4485-5p
- hsa-miR-4487
- hsa-miR-4510
- hsa-miR-4527
- hsa-miR-4530
- hsa-miR-4638-5p
- hsa-miR-4639-5p
- hsa-miR-4644
- hsa-miR-4668-5p
- hsa-miR-4670-5p
- hsa-miR-4680-3p
- hsa-miR-4680-5p
- hsa-miR-4709-5p
- hsa-miR-4725-5p
- hsa-miR-4756-3p
- hsa-miR-4764-5p
- hsa-miR-4772-3p
- hsa-miR-493-5p
- hsa-miR-5010-3p
- hsa-miR-503-5p
- hsa-miR-5192
- hsa-miR-519d-3p
- hsa-miR-520a-3p
- hsa-miR-520b-3p
- hsa-miR-520c-3p
- hsa-miR-520d-3p
- hsa-miR-520e-3p
- hsa-miR-526b-3p
- hsa-miR-558
- hsa-miR-561-5p
- hsa-miR-5683
- hsa-miR-573
- hsa-miR-6127
- hsa-miR-6129
- hsa-miR-6130
- hsa-miR-6133
- hsa-miR-6134
- hsa-miR-618
- hsa-miR-632
- hsa-miR-634
- hsa-miR-6503-5p
- hsa-miR-651-3p
- hsa-miR-6515-5p
- hsa-miR-654-3p
- hsa-miR-656-3p
- hsa-miR-6731-5p
- hsa-miR-6741-3p
- hsa-miR-6760-5p
- hsa-miR-6778-3p
- hsa-miR-6796-3p
- hsa-miR-6797-5p
- hsa-miR-6835-3p
- hsa-miR-6844
- hsa-miR-6847-5p
- hsa-miR-6851-5p
- hsa-miR-6859-5p
- hsa-miR-6871-3p
- hsa-miR-6880-5p
- hsa-miR-6890-3p
- hsa-miR-744-5p
- hsa-miR-761
- hsa-miR-7847-3p
- hsa-miR-7854-3p
- hsa-miR-7977
- hsa-miR-8064
- hsa-miR-8068
- hsa-miR-8077
- hsa-miR-8085
- hsa-miR-8485
- hsa-miR-922
- hsa-miR-93-5p
- hsa-miR-99a-5p
